Organism: Homo sapiens
Source: Harmonizome dataset GeneRIF Biological Term Annotations
Set type: biological term
Association: gene-biological term associations from literature-supported statements describing functions of genes
Measurement: association by literature curation

Genes (7):
- TTR (transthyretin)
- NR1H2 (nuclear receptor subfamily 1 group H member 2)
- BCL2L1 (BCL2 like 1)
- RBP1 (retinol binding protein 1)
- SULT1A3 (sulfotransferase family 1A member 3)
- SULT1E1 (sulfotransferase family 1E member 1)
- SULT1A1 (sulfotransferase family 1A member 1)

Gene set: proteinligand
